POU2AF2 (Homo sapiens): relations recorded in MSigDB transcription factor motif sets

POU2AF2 has its expression controlled by DBP; SMAD3.